Organism: Homo sapiens
Source: Alliance of Genome Resources disease annotations
Evidence codes: IAGP association of genotype and phenotype; IDA direct assay; IEA electronic annotation; IEP expression pattern; IGI genetic interaction; IMP mutant phenotype

Associated genes (70):
- PIK3CB (phosphatidylinositol-4,5-bisphosphate 3-kinase catalytic subunit beta): marker, IEP PMID:28002804
- RNF43 (ring finger protein 43): implicated, IAGP PMID:25344691
- ATM (ATM serine/threonine kinase): implicated, IAGP PMID:17164260
- PGM1 (phosphoglucomutase 1): implicated, IAGP PMID:508567
- NOTCH4 (notch receptor 4): marker, IEP PMID:11078798
- IL10 (interleukin 10): marker, IEP PMID:9119882
- ATR (ATR checkpoint kinase): implicated via orthology, IEA based on MEC1 (Sce)
- HOXB13 (homeobox B13): marker, IEP PMID:15756448
- MRE11 (MRE11 double strand break repair nuclease): implicated, IAGP PMID:15048091
- BRCA2 (BRCA2 DNA repair associated): implicated, IAGP PMID:10451700
- SMAD7 (SMAD family member 7): marker, IEP PMID:15661223
- ADRB3 (adrenoceptor beta 3): implicated, IAGP PMID:15743038
- CHI3L1 (chitinase 3 like 1): marker, IEP PMID:17023034
- TIMP4 (TIMP metallopeptidase inhibitor 4): marker, IEP PMID:15273280
- POLE (DNA polymerase epsilon, catalytic subunit): implicated, IAGP PMID:29559562; IAGP PMID:29659608; IAGP PMID:25224212 | implicated via orthology, IEA based on POL2 (Sce)
- SMAD2 (SMAD family member 2): marker, IEP PMID:12883738
- FGF2 (fibroblast growth factor 2): marker, IEP PMID:8685603
- EGF (epidermal growth factor): implicated, IAGP PMID:19319135
- TNFRSF1B (TNF receptor superfamily member 1B): marker, IEP PMID:8920779
- MMP7 (matrix metallopeptidase 7): marker, IEP PMID:17352221
- BAG1 (BAG cochaperone 1): marker, IEP PMID:15297164
- CD9 (CD9 molecule): marker, IEP PMID:11505398
- APC (APC regulator of Wnt signaling pathway): implicated, IDA PMID:22907428; IAGP PMID:29876005 | marker, IEP PMID:15951972
- JUP (junction plakoglobin): marker, IEP PMID:12635138
- AR (androgen receptor): implicated, IAGP PMID:15721279
- SMAD3 (SMAD family member 3): marker, IEP PMID:12883738
- BST2 (bone marrow stromal cell antigen 2): implicated, IMP PMID:22729361; IMP PMID:26498112 | marker, IEP PMID:22729361
- MCM4 (minichromosome maintenance complex component 4): implicated via orthology, IEA based on MCM4 (Sce)
- CDKN2B (cyclin dependent kinase inhibitor 2B): implicated via orthology, IEA based on Cdkn2b (Rno)
- SHBG (sex hormone binding globulin): implicated, IAGP PMID:17315164
- LTA (lymphotoxin alpha): implicated, IAGP PMID:17045328
- NOTCH1 (notch receptor 1): marker, IEP PMID:11078798
- STK11 (serine/threonine kinase 11): marker, IEP PMID:18245476 | implicated via orthology, IEA based on Stk11 (Mmu)
- PTEN (phosphatase and tensin homolog): implicated via orthology, IEA based on Pten (Mmu)
- TP53 (tumor protein p53): implicated via orthology, IEA based on Trp53 (Mmu)
- RAD21 (RAD21 cohesin complex component): implicated, IAGP PMID:25546926
- MIR21 (microRNA 21): marker, IEP PMID:33408517
- TFF1 (trefoil factor 1): marker, IEP PMID:10835496
- PIK3CD (phosphatidylinositol-4,5-bisphosphate 3-kinase catalytic subunit delta): implicated, IGI PMID:21478295
- SPAG9 (sperm associated antigen 9): marker, IEP PMID:24460345
- BAD (BCL2 associated agonist of cell death): implicated, IAGP PMID:24645842
- AFP (alpha fetoprotein): marker, IEP PMID:17659325
- CD59 (CD59 molecule (CD59 blood group)): marker, IEP PMID:10637067
- RUNX1 (RUNX family transcription factor 1): marker, IEP PMID:33408517
- POLD1 (DNA polymerase delta 1, catalytic subunit): implicated via orthology, IEA based on POL3 (Sce)
- CYP19A1 (cytochrome P450 family 19 subfamily A member 1): implicated, IAGP PMID:18497059
- PIK3R1 (phosphoinositide-3-kinase regulatory subunit 1): implicated, IAGP PMID:21984976
- BCL2L1 (BCL2 like 1): marker, IEP PMID:17311011
- CDKN2A (cyclin dependent kinase inhibitor 2A): implicated via orthology, IEA based on Cdkn2a (Rno), Cdkn2b (Rno)
- APEX1 (apurinic/apyrimidinic endodeoxyribonuclease 1): implicated, IAGP PMID:11465542
- TNFRSF1A (TNF receptor superfamily member 1A): marker, IEP PMID:8920779
- SOCS2 (suppressor of cytokine signaling 2): implicated, IDA PMID:15159323
- WT1 (WT1 transcription factor): marker, IEP PMID:19443388
- COMT (catechol-O-methyltransferase): implicated, IAGP PMID:17442187; IDA PMID:12810635
- JAK1 (Janus kinase 1): implicated, IAGP PMID:29121062
- SULT1A1 (sulfotransferase family 1A member 1): implicated, IAGP PMID:16985250
- GHRH (growth hormone releasing hormone): marker, IEP PMID:10022420 | implicated, IMP PMID:15784701
- CDC25C (cell division cycle 25C): implicated, IAGP PMID:12124347
- HTRA2 (HtrA serine peptidase 2): marker, IEP PMID:19424634
- CDC25B (cell division cycle 25B): marker, IEP PMID:14559803
- FGF1 (fibroblast growth factor 1): marker, IEP PMID:8685603
- TYMP (thymidine phosphorylase): marker, IEP PMID:18348659
- AKT2 (AKT serine/threonine kinase 2): implicated, IAGP PMID:22146979
- ANG (angiogenin): marker, IEP PMID:9119882
- CYP1A2 (cytochrome P450 family 1 subfamily A member 2): implicated, IAGP PMID:18497059
- ERRFI1 (ERBB receptor feedback inhibitor 1): implicated via orthology, IEA based on Errfi1 (Mmu)
- UGT1A1 (UDP glucuronosyltransferase family 1 member A1): implicated, IAGP PMID:18349273
- SULT1E1 (sulfotransferase family 1E member 1): implicated, IAGP PMID:18318428
- MCPH1 (microcephalin 1): implicated, IAGP PMID:20638839
- CYP1A1 (cytochrome P450 family 1 subfamily A member 1): implicated, IAGP PMID:18318428

Associated genes: implicated, IAGP (4):
MLH3, MSH6, MSH3, CDH1

Shown not to apply (1):
- COMT : not implicated, IAGP PMID:15285606

Further genes annotated to more specific terms (96):
ANGPT1 ANGPT2 AREG ARID1A ATP7B AURKA AURKB AXIN2 BET1L BIRC5 BMP4 BRAF BSG CA9 CCNB1 CCNE1 CD55 CD82 CDH13 CDK2 CDKN1B CGA CHEK2 CTNNB1 DAXX
DNMT1 DNMT3B EBAG9 EFTUD2 EGFR ENO2 ERAP1 ERBB2 ERBB3 ERBB4 ESR1 FGF7 FGFR2 FOXO3 GPX3 GRB2 GSK3B H19 HDAC3 HRAS IGFBP3 INHA INHBA IRF1 JUN
KDR KHDC3L KISS1 KIT KRAS LNPEP MAPK1 MAPK3 MEI1 MIR152 MLH1 MMP2 MMP8 MMP9 MSH2 NCOA1 NCOR2 NKX2-1 NLRP7 NOS3 PDCD10 PDGFRA PDGFRB PRKCA PTGES
PTGS1 PTK2 RASSF1 RRM2 RUNX3 SF3B1 SFN SMAD4 SPARC SPP1 ST14 TES TGFBR3 TIMP1 TIMP2 TOP6BL TSG101 WIF1 WNT2 WNT4 WNT5A

Disease: endometrial cancer
A uterine cancer that is located in tissues lining the uterus.
Identifier: DOID:1380
Synonyms: cancer of endometrium; cancer of the endometrium; endometrial Ca; endometrial cancers; endometrium cancer; endometrium cancers
Parent terms: is a endometriosis; is a uterine cancer; is a Endometrial Neoplasms
Child terms with annotated genes: endometrial carcinoma (96); gestational trophoblastic neoplasm (10); endometrial stromal tumor (1)
